bile duct disease
Homo sapiens, Alliance of Genome Resources disease annotations

A biliary tract disease located in one or more bile ducts.

Identifier: DOID:4138
Synonyms: bile duct diseases; bile duct disorder; disorder of bile duct
Parent terms: is a biliary tract disease
Child terms with annotated genes: Caroli syndrome (1); cholestasis (222); biliary atresia (18); common bile duct disease (11); fascioliasis (3); choledochal cyst (3); Bile Duct Neoplasms (122); cholangitis (16)
Further genes annotated only to more specific terms: 333
Evidence codes: IAGP association of genotype and phenotype; IEA electronic annotation; IEP expression pattern

Associated genes (6):
- CD40LG (CD40 ligand): implicated via orthology, IEA based on Cd40lg (Rno)
- F3 (coagulation factor III, tissue factor): marker, IEP PMID:21037076
- IDH1 (isocitrate dehydrogenase (NADP(+)) 1): implicated, IAGP PMID:31121195
- GSTP1 (glutathione S-transferase pi 1): marker via orthology, IEA based on Gstp1 (Rno)
- MIR192 (microRNA 192): marker, IEP PMID:26456596
- MIR21 (microRNA 21): marker, IEP PMID:26456596
